Organism: Mus musculus
Source: Gene Ontology annotations
Aspect: molecular function
Evidence codes: IBA biological aspect of ancestor; IDA direct assay; ISO sequence orthology

Genes annotated directly (1):
- Slc5a10 (solute carrier family 5 (sodium/glucose cotransporter), member 10): enables, IDA PMID:23451068; IBA; ISO

GO term: mannose:sodium symporter activity
Enables the transfer of a solute or solutes from one side of a membrane to the other according to the reaction: D-mannose(out) + Na+(out) = D-mannose(in) + Na+(in).
Identifier: GO:0140929
Parent terms: is a carbohydrate:monoatomic cation symporter activity; is a solute:sodium symporter activity; is a mannose transmembrane transporter activity
